heparin biosynthetic process
Homo sapiens, Harmonizome dataset GO Biological Process Annotations 2015

The chemical reactions and pathways resulting in the formation of heparin, any member of a group of glycosaminoglycans of average Mr (6000-20000), consisting predominantly of alternating alpha-(1->4)-linked D-galactose and N-acetyl-D-glucosamine-6-sulfate residues. (Gene Ontology, GO_0030210)

Link: http://amigo.geneontology.org/amigo/term/GO:0030210
Set type: biological process

Genes (8):
- GLCE (glucuronic acid epimerase)
- NDST2 (N-deacetylase and N-sulfotransferase 2)
- CSGALNACT1 (chondroitin sulfate N-acetylgalactosaminyltransferase 1)
- NDST4 (N-deacetylase and N-sulfotransferase 4)
- NDST3 (N-deacetylase and N-sulfotransferase 3)
- XYLT2 (xylosyltransferase 2)
- NDST1 (N-deacetylase and N-sulfotransferase 1)
- ANGPT1 (angiopoietin 1)
